Diospyros kaki: curated Gene Ontology annotations
Source: UniProt-GOA
Evidence codes: EXP inferred from experiment; IC inferred by curator; IDA direct assay; IEP expression pattern; ISS sequence or structural similarity

1-aminocyclopropane-1-carboxylate synthase activity (molecular function, GO:0016847)
- DK-ACS1 (1-aminocyclopropane-1-carboxylate synthase): enables, ISS

polysaccharide binding (molecular function, GO:0030247)
- XTH8 (Xyloglucan endotransglucosylase protein 8): enables, ISS

xyloglucan-specific endo-beta-1,4-glucanase activity (molecular function, GO:0033946)
- XTH8: NOT enables, IDA PMID:27966647

xyloglucan:xyloglucosyl transferase activity (molecular function, GO:0016762)
- XTH8: enables, IDA PMID:27966647
- XTH6 (Xyloglucan endotransglucosylase protein 6): enables, EXP PMID:27242828
- XTH7 (Xyloglucan endotransglucosylase protein 7): enables, IDA PMID:27242828
- XTH2 (Xyloglucan endotransglucosylase protein 2): enables, EXP PMID:25849978
- XTH1 (Xyloglucan endotransglucosylase protein 1): enables, EXP PMID:25849978

cytoplasm (cellular component, GO:0005737)
- XTH7: located in, EXP PMID:27242828

cell wall assembly (biological process, GO:0070726)
- XTH7: involved in, IEP PMID:27242828

cell wall organization (biological process, GO:0071555)
- XTH8: involved in, IC PMID:27966647

cellular response to gibberellin stimulus (biological process, GO:0071370)
- XTH8: involved in, IEP PMID:27966647

fruit ripening (biological process, GO:0009835)
- XTH8: involved in, IEP PMID:27966647

response to abscisic acid (biological process, GO:0009737)
- XTH8: involved in, IEP PMID:27966647

xyloglucan catabolic process (biological process, GO:2000899)
- XTH8: involved in, IDA PMID:27966647
